Organism: Candida tropicalis MYA-3404
Source: Gene Ontology annotations
Aspect: biological process
Evidence codes: IEA electronic annotation

Genes annotated directly (3):
- CMP1 (calcineurin catalytic subunit A): acts upstream of or within, IEA
- CNB1 (calcineurin regulatory subunit B): acts upstream of or within, IEA
- ERG251 (Erg251p): acts upstream of or within, IEA

GO term: calcineurin-mediated signaling
Any intracellular signal transduction in which the signal is passed on within the cell by activation of a transcription factor as a consequence of dephosphorylation by Ca(2+)-activated calcineurin. The process begins with calcium-dependent activation of the phosphatase calcineurin. Calcineurin is a calcium- and calmodulin-dependent serine/threonine protein phosphatase with a conserved function in eukaryotic species from yeast to humans. In yeast and fungi, calcineurin regulates stress signaling and cell cycle, and sporulation and virulence in pathogenic fungi. In metazoans, calcineurin is involved in cell commitment, organogenesis and organ development and immune function of T-lymphocytes. By a conserved mechanism, calcineurin phosphatase activates fungal Crz1 and mammalian NFATc by dephosphorylation and translocation of these transcription factors to the nucleus to regulate gene expression.
Identifier: GO:0097720
Synonyms: calcineurin-mediated signalling
Parent terms: is a calcium-mediated signaling
